# long insular gyri, left

Organism: Homo sapiens
Source: Harmonizome dataset Allen Brain Atlas Adult Human Brain Tissue Gene Expression Profiles
Set type: tissue
Association: gene-tissue associations by differential expression of gene across tissues
Measurement: gene expression by microarray

High expression (34):
- UCMA (upper zone of growth plate and cartilage matrix associated)
- LOC389332
- DCSTAMP (dendrocyte expressed seven transmembrane protein)
- GNMT (glycine N-methyltransferase)
- NTNG2 (netrin G2)
- HHIPL2 (HHIP like 2)
- VPS13D (vacuolar protein sorting 13 homolog D)
- ACTA2 (actin alpha 2, smooth muscle)
- ZNF497 (zinc finger protein 497)
- ANXA1 (annexin A1)
- MGP (matrix Gla protein)
- ARL4A (ARF like GTPase 4A)
- PLN (phospholamban)
- C8orf44 (chromosome 8 putative open reading frame 44)
- RCVRN (recoverin)
- LAIR2 (leukocyte associated immunoglobulin like receptor 2)
- AQP4-AS1 (AQP4 antisense RNA 1)
- ADGRB3 (adhesion G protein-coupled receptor B3)
- LOC440895 (two pore channel 3 pseudogene)
- PRPH2 (peripherin 2)
- TAGLN (transgelin)
- HABP2 (hyaluronan binding protein 2)
- ATP5MC1P5 (ATP synthase membrane subunit c locus 1 pseudogene 5)
- SGSM2 (small G protein signaling modulator 2)
- LOC644189
- IQCF3 (IQ motif containing F3)
- ACTG2 (actin gamma 2, smooth muscle)
- MPDZ (multiple PDZ domain crumbs cell polarity complex component)
- HGD (homogentisate 1,2-dioxygenase)
- MYH11 (myosin heavy chain 11)
- UNC5CL (unc-5 family C-terminal like)
- ARHGEF28 (Rho guanine nucleotide exchange factor 28)
- GPI (glucose-6-phosphate isomerase)
- KRT1 (keratin 1)

Low expression (145):
CD70, VPS18, LHX9, GLYATL1, GALNT8, NPFFR1, FAM201B, LMNTD2, HSPB9, KRT34, LILRB5, ITGAL, KLHDC7B, OCLM, NCR1, OR4P4, LCK, PRSS45P, POLR1G, ESR1, C16orf82, MAP2K7, POU4F1, ANGPTL2, INCA1,
ATP1A1-AS1, METTL18, CBARP, PRDM13, TMPRSS3, IRX5, DOK3, PHKA2, DKKL1, NOB1, APOBEC3B, NBR2, CISH, GATA1, TMEM213, MTRR, C1GALT1C1, TAS2R50, KRTAP12-4, H2AB2, TP73, TMPRSS15, BTN2A3P, SPRR1A, KBTBD13,
SERPINB9P1, GNLY, POLR2J2, PITX2, UFSP1, XPNPEP2, TXLNGY, MNX1-AS1, C21orf58, ZC3H10, ARPIN, CLDN3, SLC38A12, ORMDL3, NOP14-AS1, NUDT8, TMPRSS12, TTLL10, FAM225A, DCAF12, NHLH2, BOC, NOP9, CCDC69, RUVBL1,
TMCO2, ZNF252P, OGDH, TCF23, LOC400553, SYNE3, SLC1A5, PHF7, ZNF565, UCN3, MCM9, CGB1, PYM1, VPREB1, GGPS1, LGALS4, REM2, ZNF317, DDX3Y, EPHX3, KRTAP3-2, ZNF570, GPR37L1, HSBP1L1, UBE4A,
RCC1, LINC02875, IFNA1, ADAMTSL5, SACK1E, CCDC78, DCD, MROH6, MUL1, NCAPH, GPR146, GGT1, FAM120C, KCNRG, MMP25, XKRX, RAB8A, ZNF592, NUTM2E, NEBL, FAM187B, MCM3, IGFALS, APOA1, MRPL42,
AKT1S1, LRRC3, MYBPC3, BANF1, NAPSB, MAP1LC3B, SH2D3A, DCAF4L2, ZNF860, SMAGP, TYMP, G0S2, SLC36A3, PROX2, NCF1, FLJ36848, OR5T3, CLDND2, EFNA2, ATXN3L
